DPF1 (Homo sapiens): relations recorded in curated interaction databases

DPF1 interacts with ACTC1 (BioGRID) [PMID 24981860]; ACTL6A (BioGRID) [PMID 24981860, 33961781]; ACTL6B (BioGRID) [PMID 33961781]; APBB2 (IntAct) [PMID 32814053]; AR (IntAct/BioGRID) [PMID 28611094, 33640491]; ARID1A (BioGRID) [PMID 24981860, 33961781, 35271311]; ARID1B (BioGRID) [PMID 24981860, 33961781]; ARID2 (BioGRID) [PMID 24981860, 33961781]; BCL7A (IntAct/BioGRID) [PMID 24981860, 28514442, 33961781]; BCL7B (BioGRID) [PMID 33961781]; BCL7C (IntAct/BioGRID) [PMID 24981860, 28514442, 33961781]; BICRA (BioGRID) [PMID 24981860]; BRD1 (BioGRID) [PMID 31753913]; BRD7 (BioGRID) [PMID 24981860, 33961781]; BRD9 (BioGRID) [PMID 24981860]; CASP6 (IntAct) [PMID 32814053]; CDC37 (IntAct) [PMID 22939624]; CHAT (IntAct) [PMID 32814053]; DISC1 (IntAct) [PMID 31413325]; DMWD (IntAct) [PMID 32814053]; DPF2 (BioGRID) [PMID 24981860]; DPF3 (BioGRID) [PMID 24981860, 33961781]; DR1 (IntAct) [PMID 32814053]; EIF2S3 (IntAct) [PMID 32814053]; ELF3 (IntAct/BioGRID) [PMID 35140242].
DPF1 interacts with ELF5 (IntAct/BioGRID) [PMID 35140242]; ERG (IntAct/BioGRID) [PMID 35140242]; ERN1 (IntAct) [PMID 32814053]; ETS1 (IntAct/BioGRID) [PMID 35140242]; ETV3 (IntAct/BioGRID) [PMID 35140242]; ETV4 (IntAct/BioGRID) [PMID 35140242]; ETV5 (IntAct/BioGRID) [PMID 35140242]; FEV (IntAct/BioGRID) [PMID 35140242]; FGFR3 (IntAct) [PMID 32814053]; FKBP1A (IntAct) [PMID 32814053]; FOS (IntAct/BioGRID) [PMID 35140242]; FOXI1 (IntAct/BioGRID) [PMID 35140242]; GATA1 (IntAct/BioGRID) [PMID 35140242]; GATA2 (IntAct/BioGRID) [PMID 35140242]; GATA3 (IntAct/BioGRID) [PMID 35140242]; GCM1 (IntAct/BioGRID) [PMID 35140242]; GFAP (IntAct) [PMID 32814053]; GNB1 (IntAct) [PMID 32814053]; GSN (IntAct) [PMID 32814053]; GTF3C3 (IntAct) [PMID 32814053]; HNF1B (IntAct/BioGRID) [PMID 35140242]; HNF4A (IntAct/BioGRID) [PMID 35140242]; HSPA2 (IntAct) [PMID 32814053]; IRF1 (IntAct/BioGRID) [PMID 35140242]; IRF4 (IntAct/BioGRID) [PMID 35140242].
DPF1 interacts with KEAP1 (BioGRID) [PMID 33961781]; KLF4 (IntAct/BioGRID) [PMID 35140242]; KLF5 (IntAct/BioGRID) [PMID 35140242]; LAMP2 (IntAct) [PMID 32814053]; LHX1 (IntAct/BioGRID) [PMID 35140242]; LHX2 (IntAct/BioGRID) [PMID 35140242]; LHX3 (IntAct/BioGRID) [PMID 35140242]; LHX4 (IntAct/BioGRID) [PMID 35140242]; LHX8 (IntAct/BioGRID) [PMID 35140242]; MYC (BioGRID) [PMID 35013218]; MYCN (BioGRID) [PMID 35013218]; MYOD1 (IntAct/BioGRID) [PMID 35140242]; NDUFA4 (IntAct) [PMID 32814053]; NFIA (IntAct/BioGRID) [PMID 35140242]; NFIB (IntAct/BioGRID) [PMID 35140242]; NFIX (IntAct/BioGRID) [PMID 35140242]; NFKB1 (BioGRID) [PMID 22334708]; OXSR1 (BioGRID) [PMID 33961781]; PAX2 (IntAct/BioGRID) [PMID 35140242]; PAX6 (IntAct/BioGRID) [PMID 35140242]; PAX7 (IntAct/BioGRID) [PMID 35140242]; PAX8 (IntAct/BioGRID) [PMID 35140242]; PBRM1 (BioGRID) [PMID 24981860, 33961781]; PHF1 (IntAct/BioGRID) [PMID 32296183]; PHF10 (BioGRID) [PMID 24981860].
DPF1 interacts with POLR1G (BioGRID) [PMID 34079125]; PPARG (IntAct/BioGRID) [PMID 35140242]; PRKN (BioGRID) [PMID 35256949]; PRPF40A (IntAct) [PMID 32814053]; PTGER4 (IntAct/BioGRID) [PMID 28298427]; RAN (IntAct) [PMID 32814053]; RELA (IntAct/BioGRID) [PMID 22334708]; RPN1 (IntAct/HPRD) [PMID 16169070]; SLC16A1 (IntAct) [PMID 32814053]; SLC16A11 (IntAct) [PMID 28666119]; SMARCA2 (IntAct/BioGRID) [PMID 22334708, 24981860, 31753913, 33961781]; SMARCA4 (IntAct/BioGRID) [PMID 22334708, 24981860, 31043422, 33961781, 35271311]; SMARCB1 (IntAct/BioGRID) [PMID 22939629, 24981860, 30108113, 31759698, 33961781]; SMARCC1 (IntAct/BioGRID) [PMID 22334708, 24981860, 33961781]; SMARCC2 (IntAct/BioGRID) [PMID 24981860, 28514442, 33961781]; SMARCD1 (IntAct/BioGRID) [PMID 24981860, 26186194, 28514442, 33961781]; SMARCD2 (BioGRID) [PMID 24981860, 33961781]; SMARCD3 (BioGRID) [PMID 24981860, 33961781]; SMARCE1 (IntAct/BioGRID) [PMID 22939629, 24981860, 26186194, 28514442, 33961781, 35271311]; SOX10 (IntAct/BioGRID) [PMID 35140242]; SOX15 (IntAct/BioGRID) [PMID 35140242]; SOX17 (IntAct/BioGRID) [PMID 35140242]; SOX2 (IntAct/BioGRID) [PMID 35140242]; SOX9 (IntAct/BioGRID) [PMID 35140242]; SP7 (IntAct/BioGRID) [PMID 35140242].
DPF1 interacts with SPRED1 (IntAct) [PMID 32814053]; SS18 (IntAct/BioGRID) [PMID 24981860, 26186194, 28514442, 33961781]; SS18L1 (BioGRID) [PMID 24981860, 33961781]; SS18L2 (BioGRID) [PMID 33961781]; SSX2 (BioGRID) [PMID 24981860, 26186194, 28514442, 33961781]; SSX2B (BioGRID) [PMID 24981860, 26186194, 28514442, 33961781]; STK11IP (BioGRID) [PMID 24981860]; TARDBP (IntAct) [PMID 32814053]; TBR1 (IntAct/BioGRID) [PMID 35140242]; TBXT (IntAct/BioGRID) [PMID 35140242]; TEX13B (BioGRID) [PMID 33961781]; TLX1 (IntAct/BioGRID) [PMID 35140242]; TLX2 (IntAct/BioGRID) [PMID 35140242]; TLX3 (IntAct/BioGRID) [PMID 35140242].
DPF1 is in a complex with ACTB (IntAct) [PMID 9843504, 9845365, 10884406, 11073988, 11790558, 12620226 and 5 more]; ACTL6B (IntAct) [PMID 9843504, 9845365, 10884406, 11073988, 11790558, 12620226 and 5 more]; ARID1A (IntAct) [PMID 9843504, 9845365, 10884406, 11073988, 11790558, 12620226 and 4 more]; ARID1B (IntAct) [PMID 9843504, 9845365, 10884406, 11073988, 11790558, 12620226 and 5 more]; DPF3 (IntAct) [PMID 9843504, 9845365, 10884406, 11073988, 11790558, 12620226 and 5 more]; SMARCA2 (IntAct) [PMID 9843504, 9845365, 10884406, 11073988, 11790558, 12620226 and 5 more]; SMARCA4 (IntAct) [PMID 9843504, 9845365, 10884406, 11073988, 11790558, 12620226 and 5 more]; SMARCB1 (IntAct) [PMID 9843504, 9845365, 10884406, 11073988, 11790558, 12620226 and 5 more]; SMARCC1 (IntAct) [PMID 9843504, 9845365, 10884406, 11073988, 11790558, 12620226 and 5 more]; SMARCC2 (IntAct) [PMID 9843504, 9845365, 10884406, 11073988, 11790558, 12620226 and 5 more]; SMARCD1 (IntAct) [PMID 9843504, 9845365, 10884406, 11073988, 11790558, 12620226 and 5 more]; SMARCD3 (IntAct) [PMID 9843504, 9845365, 10884406, 11073988, 11790558, 12620226 and 5 more]; SMARCE1 (IntAct) [PMID 9843504, 9845365, 10884406, 11073988, 11790558, 12620226 and 5 more].